Disease: Saethre-Chotzen syndrome
Species: Mus musculus
Database: Rat Genome Database disease ontology annotations
Description: An acrocephalosyndactylia that has material basis in a genetic mutation in the TWIST1 gene which results in premature fusion located in skull.
Identifier: DOID:14768
Synonyms: acrocephalosyndactylies, type 3; acrocephalosyndactylies, type III; acrocephalosyndactyly III; acrocephalosyndactyly type III; ACS3; ACS III
Parent terms: is a autosomal dominant disease; is a acrocephalosyndactylia
Evidence codes: IAGP association of genotype and phenotype; ISO sequence orthology

Genes annotated directly (3):
- Fgfr2 (fibroblast growth factor receptor 2): ISO from OMIM; ISO from ClinVar PMID:10067911
- Fgfr3 (fibroblast growth factor receptor 3): ISO from ClinVar PMID:10053006
- Twist1 (twist basic helix-loop-helix transcription factor 1): IAGP from MouseDO; ISO from OMIM; ISO from ClinVar PMID:10094188; 1 more
